Organism: Mus musculus
Source: miEAA, GO Annotations indirect mature

microRNAs (7):
mmu-miR-106b-5p, mmu-miR-1192, mmu-miR-146a-5p, mmu-miR-17-5p, mmu-miR-20a-5p, mmu-miR-26a-5p, mmu-miR-495-3p

microRNA set: negative regulation of prostatic bud formation (GO:0060686)
